Organism: Homo sapiens
Source: ChEA3 tissue library, prostate
Content: genes co-expressed with the factor in samples of this tissue

Co-expressed genes (300):
NPRL3, HDAC10, KAT2A, PRR14, TCEA2, TAB1, ABCA2, SLC26A11, PATZ1, ZNF358, BTBD2, RAB11B, MLLT1, CXXC1, CAMTA2, RHOT2, WBP2, UBXN6, ATN1, RNF208, FKBP8, DNAJC4, PRR36, THRA, LRSAM1,
STARD3, HCFC1R1, USF2, PTOV1, ARHGDIA, PCSK4, ROGDI, BRD3, RNF167, PRPF40B, C20orf96, TBCD, SLC25A6, CC2D1A, CHERP, SH3GLB2, TLE5, CSNK1D, MTA1, SEPTIN5, PELP1, PCIF1, RFNG, ZNF213, ATP13A1,
SDR39U1, RABL6, PPIL2, FAAP100, PRKACA, LZTR1, SETD1A, ULK3, TSC2, GRAMD1A, FZR1, ZNF76, PCED1A, ACBD4, DYRK1B, ARHGAP33, FBRS, GRINA, RPL28, CASC3, ITPK1, ZMIZ2, NSMF, TBC1D17, OLFM2,
MAST3, MAPK3, DPP7, ADGRL1, TBC1D10B, SUPT5H, LDB1, SF3A2, AP2A2, XAB2, CDC42BPB, SCAMP4, USP20, GPS1, DUS1L, SNTA1, PAK4, TMEM259, SCAF1, ATP6V0C, PIK3R2, TMEM94, NLRX1, CLSTN3, FAM234A,
WIZ, PRRC2A, ADAMTS13, PCNX3, CTBP1, ARVCF, RAB40C, GPSM1, FAM117A, PTPN23, SPATA20, CRAT, TBC1D9B, PRKCSH, DEAF1, LMF2, FLOT2, TAFAZZIN, SLC25A23, RUSF1, TUT1, VPS9D1, ABR, SNAPC4, MBD6,
ACADVL, CDK9, MMP24OS, TUBG2, SLC38A10, GTPBP6, PIGQ, DBNDD1, BAG6, POLL, GIT1, AC138969.4, CPSF7, PIEZO1, ANAPC2, MLF2, MAP3K10, NECAB3, CAPNS1, BRF1, SAMD10, CLCN7, PLPPR2, INTS1, PFKL,
PIP4K2B, GPR137, DRC4, CIRBP, KCTD15, AKT1, MBD3, MED24, ZNF444, OTUD5, NAGLU, FCSK, ERBB2, CSNK1G2, GNB2, CIZ1, ECH1, TRAPPC1, GSE1, AP3D1, PLA2G6, LRFN3, PACS2, PLD3, TMEM219,
SUFU, IDUA, POLDIP3, SRCIN1, MAN2B1, RPS16, TAF6, POLR3H, TBKBP1, ZNF335, HMG20B, SAMD1, EMD, PSKH1, LCN12, RNF40, CDK20, TAOK2, SBF1, CYB5R3, SPPL2B, PABPN1, MPND, PDK2, MAP2K7,
PKN1, EPB41L1, PTMS, PHF2, RING1, METTL26, TNPO2, TESK1, EHMT2, ARRB2, DENND6B, TUBB4A, RPLP1, E4F1, NOXA1, PTPN6, RANBP3, FOXP4, DHRS11, MAN2A2, RAB26, SLC9A5, TAF1C, LSR, TMEM129,
REXO1, SREBF2, RNF215, SLC12A7, CENPT, KCTD13, SOX12, IFT27, CD276, OCEL1, PTPRF, ZNF653, NELFA, SPHK2, BCKDK, TAF15, ULK1, ABCA3, SARS2, MUM1, CACNB3, UNC119, SALL2, EME2, ELMO3,
GAA, VAT1, MYO1C, MEN1, PRR12, CDIPT, DVL3, SH2B1, RAD23A, FBRSL1, SGSM3, PLEKHH3, POLRMT, PLCG1, RBM10, RAB11FIP3, ATP6AP1, SGSH, CEP170B, AGAP3, PRCC, KRABD3, DAZAP1, ZNF598, MAPK7,
CNTROB, CAMSAP3, ZNF276, LMTK3, GGT7, TLE3, PRPF19, CD81, ILF3, FBF1, VAC14, G6PC3, AGPAT1, PI4KA, RNF31, MAN1B1, CTDNEP1, KLC2, SLC25A35, COQ4, TRAF7, RTL8A, PLBD2, POLR2E, ASPNAT

Transcription factor: PCGF2 (polycomb group ring finger 2)
